RG-2833
Homo sapiens, Probes & Drugs

Targets (5):
- HDAC1 (histone deacetylase 1): inhibitor, modulator; biochemical pActivity 7.49; cellular pActivity 6.52
- HDAC2 (histone deacetylase 2): biochemical pActivity 5.7; cellular pActivity 5.89
- HDAC3 (histone deacetylase 3): biochemical pActivity 8.3; cellular pActivity 7.2
- HDAC8 (histone deacetylase 8): biochemical pActivity 4.97
- NCOR2 (nuclear receptor corepressor 2): biochemical pActivity 8.3; cellular pActivity 7.2
